PMC6173361 F3
Homo sapiens, Enrichr library PFOCR Pathways 2023

Study: PMC6173361
Set type: genes read from a pathway figure of a published paper
Resource: https://pfocr.wikipathways.org/

Genes (32):
- B2M (beta-2-microglobulin)
- H2-Q2
- HLA-C (major histocompatibility complex, class I, C)
- TAP1 (transporter 1, ATP binding cassette subfamily B member)
- H2-Q10
- PDIA3 (protein disulfide isomerase family A member 3)
- TCIRG1 (T cell immune regulator 1, ATPase H+ transporting V0 subunit a3)
- H2-BL
- GM8909
- GM10499
- H2-Q1
- DYNLL1 (dynein light chain LC8-type 1)
- CANX (calnexin)
- HLA-A (major histocompatibility complex, class I, A)
- H2-Q6
- COPE (coat protein complex I subunit epsilon)
- PSMB6 (proteasome 20S subunit beta 6)
- H2-Q4
- PSMB9 (proteasome 20S subunit beta 9)
- TAP2 (transporter 2, ATP binding cassette subfamily B member)
- DNM2 (dynamin 2)
- CALR (calreticulin)
- H2-K1
- H2-Q7
- TAPBP (TAP binding protein)
- H2-D1
- TUBB (tubulin beta class I)
- NAPA (NSF attachment protein alpha)
- TUBA1A (tubulin alpha 1a)
- LAMP2 (lysosome associated membrane protein 2)
- HLA-B (major histocompatibility complex, class I, B)
- TUBA1C (tubulin alpha 1c)
